Relations of Homo sapiens CACNG6 in MSigDB transcription factor motif sets, through Pathway Commons

CACNG6 has its expression controlled by SMAD1; TFAP4.